# negative regulation of T-helper 1 type immune response

Organism: Macaca mulatta
Source: Gene Ontology annotations
Aspect: biological process
Evidence codes: IEA electronic annotation

Any process that stops, prevents, or reduces the frequency, rate, or extent of a T-helper 1 type immune response.

Genes annotated directly (3):
- HAVCR2 (hepatitis A virus cellular receptor 2): involved in, IEA
- IL33 (interleukin 33): involved in, IEA
- IL33R (interleukin 33 receptor): involved in, IEA

Further genes annotated to more specific terms (1):
ASCL2

Identifier: GO:0002826
Synonyms: down regulation of T-helper 1 type immune response; down-regulation of T-helper 1 type immune response; downregulation of T-helper 1 type immune response
Parent terms: is a negative regulation of adaptive immune response based on somatic recombination of immune receptors built from immunoglobulin superfamily domains; is a regulation of T-helper 1 type immune response
Regulates: negatively regulates T-helper 1 type immune response
Child terms with annotated genes: negative regulation of T-helper 1 cell differentiation (1)
